microRNA set: GO0008306 associative learning
Species: Mus musculus
Database: miEAA, miRWalk GO mature

microRNAs (18):
- mmu-miR-9-5p
- mmu-miR-17-5p
- mmu-miR-7b-5p
- mmu-miR-1a-3p
- mmu-miR-425-5p
- mmu-miR-21a-5p
- mmu-miR-24-3p
- mmu-miR-301b-3p
- mmu-miR-223-3p
- mmu-miR-19b-3p
- mmu-mir-132
- mmu-miR-15a-5p
- mmu-miR-758-3p
- mmu-miR-34b-5p
- mmu-miR-132-3p
- mmu-miR-324-3p
- mmu-miR-124-3p
- mmu-miR-133a-3p
